HOXA4 (homeobox A4)
Homo sapiens, ChEA3 tissue library, osteoblast

Content: genes co-expressed with the factor in samples of this tissue

Co-expressed genes (300):
HOXC6, HOXC10, HOXC4, HOXA5, HOXA3, HOXD8, ECM1, DLX3, CFAP96, PPFIA4, MYPN, VWA1, FST, HOXC5, GYS1, ADAMTS16, CD68, BARX1, BNIP3, SPAG4, TIMP3, SRGAP1, HOXA2, TRH, HOXA1,
SYT7, HOXA9, HOXA7, ISLR2, TBX15, SLC38A5, GPR146, KCNA7, GPI, PDK1, IGFBP3, SKAP2, ALDOC, DOK1, GPER1, PLOD2, SYNPO, KCTD11, CDA, S100B, ANKRD37, FER1L4, MNMIP1, KCNC4, RERGL,
ZNF395, CTB-60B18.22, HK2, PES1P2, PFKFB4, CCL28, FRMPD4, ENO2, ALKBH5, DEPP1, NMNAT2, F8, VEGFA, PARP3, HTR6, BHLHE40, ARLN, HOXC9, ERO1A, LXN, MMP19, F3, ZMYND8, DDX41, FIBCD1,
PKP3, STK35, ATP1A3, ADPRHL1, RAC2, ANPEP, STXBP1, BNIP3L, PLAT, ATG9B, JADE1, KRT18P56, NTF4, HLA-G, SLC2A5, PYGM, SLC6A4, DLX4, VKORC1, CASKIN1, IL13RA2, CA12, ADGRL4, PCOLCE2, FBLN7,
ERGIC1, PTPRH, GBE1, LHB, NDRG1, PPP1R3G, HILPDA, RIMKLA, TPD52, C2orf72, ESYT3, MXI1, CREG2, PFKL, ICAM2, RP1-229K20.5, KISS1R, OFD1P5Y, STAC, CTB-60B18.6, CTB-60B18.17, BICDL2, NTS, IGLON5, ELFN2,
CA9, PFKFB3, TREM1, ISM2, HOXC8, ZP1, HCG4, TEK, FGFR1, NECTIN4, RP11-441M10.1, SLAMF9, DHRS9, RP11-474D14.2, DLK1, LCE3D, HLA-J, KRT33B, CTB-60B18.15, RET, NDNF, LINC03040, MYO18A, EGLN1, ADTRP,
ADSS1, RP11-834C11.12, OR1J4, ANO7, RELN, CH17-13I23.2, P4HA1, SPINT4, SIM2, COXFA4L2, PDE4C, IGSF9B, FGL2, IFNE, GFRA2, SH3TC1, EEF1A2, CASP8, NT5E, LRRC10B, CTB-60B18.10, GLTP, ADRA2B, FGF2, STK4,
RP11-61L23.2, SLC2A3, IL33, MUC13, ALK, SRD5A3, CGB3, HOXA6, SNHG28, MAPRE2, APLN, AC009336.19, KDM3A, RPL17P50, FGF11, CAMKK1, ACOT11, PTPN22, LOX, RP11-432I13.6, RNF185, COL22A1, MTND2P19, CFAP20DC, PLA2G2A,
MCHR1, MMP10, MGAT5, SLC6A8, NRXN2, PXN, PGK1, SRPK3, TPBGL, SLC16A1, CTAGE6, POFUT4, FAM43B, RP11-304F15.5, RP11-491H9.4, PLOD1, OSBPL3, PODXL, MTND1P34, CRLF1, HSD3B7, ISLR, SDAD1P4, GOLM1, RP11-155G14.5,
SH3BGR, LLPHP1, RP11-686N4.1, TSPY2, SLCO4A1, AC008694.3, SACK1H, ZBTB8OSP1, GTF2IP13, ERRFI1, RP1-152L7.5, SLC35E1, PPP1R14C, CD300C, SLC16A3, FAM13A, EIF4EP4, RP11-1G11.2, LGALS8, IPMK, CCN5, OR1Q1, RPS20P22, HMOX1, CGB7,
AKR7A2P1, PORCN, KRT8P43, RAB40A, PRELP, TCAF2P1, KLHL2P1, LOXL3, TRAM2, OR1J2, SLC1A1, CD55, VEGFC, CDON, PRKY, CCDC89, ASCL2, NPAS2, OR4D6, CDK19, APLP1, FAM162A, NIM1K, WDFY2, SLC2A1,
NPTX1, WFIKKN1, MT3, ANGPTL6, TCAF2, PAICSP6, CGB2, CCDC188, ATP2A3, AC008264.4, ADAM1A, ARFGEF3, ECEL1, ESR2, KRT18P44, TSKS, DNMBP, ZNF680P1, SERPINE1, RHCG, EFNA3, ELL2, STC1, ALOX15B, PPP1R3E
